nuclear import signal receptor activity
Candidozyma auris, Gene Ontology annotations

Combining with a nuclear import signal (NIS) on a cargo to be transported, to mediate transport of the cargo through the nuclear pore, from the cytoplasm to the nuclear lumen. The cargo can be either a RNA or a protein.

Identifier: GO:0061608
Parent terms: is a nucleocytoplasmic carrier activity
Aspect: molecular function
Evidence codes: IEA electronic annotation

Genes annotated directly (1):
- B9J08_000889: enables, IEA
